Organism: Macaca mulatta
Source: Gene Ontology annotations
Aspect: biological process
Evidence codes: IEA electronic annotation

Genes annotated directly (1):
- SLC24A4 (solute carrier family 24 member 4): involved in, IEA

GO term: cellular response to high light intensity
Any process that results in a change in state or activity of a cell (in terms of movement, secretion, enzyme production, gene expression, etc.) as a result of a high light intensity stimulus.
Identifier: GO:0071486
Parent terms: is a response to high light intensity; is a cellular response to light intensity
